Gene list: Defense Response to Symbiont (GO:0140546)
Species: Homo sapiens
Database: Enrichr library GO Biological Process 2026
Set type: genes annotated to a Gene Ontology biological process
Resource: http://www.geneontology.org/

Genes (12):
- AZU1 (azurocidin 1)
- COLEC11 (collectin subfamily member 11)
- CST9 (cystatin 9)
- CST9L (cystatin 9 like)
- DEFA4 (defensin alpha 4)
- F2RL1 (F2R like trypsin receptor 1)
- GBP1 (guanylate binding protein 1)
- LYZ (lysozyme)
- PRSS2 (serine protease 2)
- PRSS3 (serine protease 3)
- PRTN3 (proteinase 3)
- SLC11A1 (solute carrier family 11 member 1)
